Disease: Molar Incisor Hypomineralization
Species: Homo sapiens
Database: DisGeNET, all sources
UMLS: C2350038
Class: Disease or Syndrome

Score below 0.1, mostly text-mined (7):
- BMP2 (bone morphogenetic protein 2)
- IL4 (interleukin 4)
- TGFBR1 (transforming growth factor beta receptor 1)
- TUFT1 (tuftelin 1)
- ENAM (enamelin)
- TFIP11 (tuftelin interacting protein 11)
- SCUBE1 (signal peptide, CUB domain and EGF like domain containing 1)
